FLAVONE
Homo sapiens, DSigDB

Evidence: ChEMBL activity

Targets (2):
- HPGD (15-hydroxyprostaglandin dehydrogenase): Potency 8912.5 nM
- ATAD5 (ATPase family AAA domain containing 5): Potency 20587.8 nM
